Mis6-Sim4 complex
Schizosaccharomyces pombe, Gene Ontology annotations

A protein complex that forms part of the inner kinetochore, which is involved in the loading of the centromeric histone h3 variant CENP-A onto centromeres and in centromere specific heterochromatin formation. The complex contains about 12 proteins, of which two are known as Mis6 and Sim4 in S. pombe and CENP-I and CENP-H in human.

Identifier: GO:0031511
Synonyms: Mis6-Mal2-Sim4 centromere complex; Sim4 complex
Parent terms: is a protein-containing complex; part of inner kinetochore
Aspect: cellular component
Evidence codes: IBA biological aspect of ancestor; IDA direct assay; IEA electronic annotation; IPI physical interaction

Genes annotated directly (12):
- cnl2 (centromere localized protein Cnl2): part of, IDA PMID:21445296; IBA
- fta1 (kinetochore protein fta1): part of, IDA PMID:16079914; IDA PMID:21445296
- fta2 (CENP-P family protein Fta2): part of, IDA PMID:16079914; IDA PMID:21445296
- fta3 (CENP-H-like protein Fta3): part of, IPI with mal2 PMID:16079914; IPI with sim4 PMID:16079914; IDA PMID:21445296
- fta4 (protein Fta4): part of, IDA PMID:16079914; IDA PMID:21445296; IEA; IBA
- fta6 (protein Fta6): part of, IDA PMID:16079914; IDA PMID:21445296
- fta7 (kinetochore protein fta7): part of, IDA PMID:16079914; IDA PMID:21445296
- mal2 (kinetochore protein mal2): part of, IDA PMID:16079914; IDA PMID:21445296; IBA
- mis15 (kinetochore protein Mis15): part of, IDA PMID:21445296
- mis17 (kinetochore protein Mis17): part of, IDA PMID:21445296
- mis6 (centromere connector protein mis6): part of, IDA PMID:21445296
- sim4 (kinetochore protein sim4): part of, IDA PMID:12719471; IDA PMID:21445296
